Organism: Bos taurus
Source: Gene Ontology annotations
Aspect: biological process
Evidence codes: IBA biological aspect of ancestor; IEA electronic annotation; IMP mutant phenotype; ISS sequence or structural similarity

Genes annotated directly (6):
- BCL6 (BCL6 transcription repressor): involved in, ISS PMID:9171827
- GPR183 (G protein-coupled receptor 183): involved in, ISS; IBA; IEA
- IFNG (interferon gamma): involved in, IMP PMID:22264737
- SASH3 (SAM and SH3 domain containing 3): involved in, IBA
- TLR9 (toll like receptor 9): involved in, IEA; ISS
- TNFRSF13C (TNF receptor superfamily member 13C): involved in, IBA

Genes annotated directly: involved in, IEA (9):
- BMI1 (BMI1 proto-oncogene, polycomb ring finger)
- CD74 (CD74 molecule)
- EPHB2 (EPH receptor B2)
- FCRL3 (Fc receptor like 3)
- IRS2 (insulin receptor substrate 2)
- NCKAP1L (NCK associated protein 1 like)
- PTPRC (protein tyrosine phosphatase receptor type C)
- TFRC (transferrin receptor)
- VAV3 (vav guanine nucleotide exchange factor 3)

Genes annotated directly: involved in, ISS (4):
- CD320 (CD320 molecule)
- IL4 (interleukin 4)
- IL7 (interleukin 7)
- MEF2C (myocyte enhancer factor 2C)

GO term: positive regulation of B cell proliferation
Any process that activates or increases the rate or extent of B cell proliferation.
Identifier: GO:0030890
Synonyms: positive regulation of B lymphocyte proliferation; positive regulation of B-cell proliferation; positive regulation of B-lymphocyte proliferation; up regulation of B cell proliferation; up-regulation of B cell proliferation; upregulation of B cell proliferation
Parent terms: is a regulation of B cell proliferation; is a positive regulation of lymphocyte proliferation; is a positive regulation of B cell activation
Regulates: positively regulates B cell proliferation
